mastoiditis
Rattus norvegicus, Alliance of Genome Resources disease annotations

A middle ear disease characterized by an inflammation of the mucosal lining of the mastoid antrum and the mastoid air cell system inside the mastoid process.

Identifier: DOID:0060322
Synonyms: mastoiditides
Parent terms: is a osteomyelitis; is a otitis media
Evidence codes: IEA electronic annotation

Associated genes (4):
- Tlr4 (toll-like receptor 4): marker via orthology, IEA based on TLR4 (Hsa)
- Crp (C-reactive protein): marker via orthology, IEA based on CRP (Hsa)
- Rela (RELA proto-oncogene, NF-kB subunit): marker via orthology, IEA based on RELA (Hsa)
- Tlr2 (toll-like receptor 2): marker via orthology, IEA based on TLR2 (Hsa)
